Organism: Xenopus laevis
Source: Gene Ontology annotations
Aspect: biological process
Evidence codes: IEA electronic annotation

Genes annotated directly (2):
- uckl1.L (uridine-cytidine kinase 1-like 1 L homeolog): acts upstream of or within, IEA
- uckl1b.S (uridine-cytidine kinase 1-like 1b S homeolog): acts upstream of or within, IEA

Further genes annotated to more specific terms (6):
upp2.S, upp2.L, uck2.L, uck1.S, upp1.L, uck2.S

GO term: pyrimidine-containing compound salvage
Any process that generates a pyrimidine-containing compound, a nucleobase, nucleoside, nucleotide or nucleic acid that contains a pyrimidine base, from derivatives of them without de novo synthesis.
Identifier: GO:0008655
Parent terms: is a metabolic compound salvage; is a pyrimidine-containing compound biosynthetic process
Child terms with annotated genes: pyrimidine nucleotide salvage (8)
